Organism: Caenorhabditis elegans
Source: Alliance of Genome Resources disease annotations
Evidence codes: IEA electronic annotation

Associated genes (8):
- F56A4.4 (GST N-terminal domain-containing protein): marker via orthology, IEA based on Gstp1 (Rno)
- gst-1 (Glutathione S-transferase P): marker via orthology, IEA based on Gstp1 (Rno)
- gst-10 (Glutathione S-transferase P 10;glutathione transferase): marker via orthology, IEA based on Gstp1 (Rno)
- gst-23 (Glutathione S-transferase): marker via orthology, IEA based on Gstp1 (Rno)
- gst-25 (Glutathione S-transferase): marker via orthology, IEA based on Gstp1 (Rno)
- gst-41 (glutathione transferase): marker via orthology, IEA based on Gstp1 (Rno)
- idh-1 (Isocitrate dehydrogenase): implicated via orthology, IEA based on IDH1 (Hsa)
- Y45G12C.3 (GST N-terminal domain-containing protein): marker via orthology, IEA based on Gstp1 (Rno)

Further genes annotated to more specific terms (266):
aak-1, aak-2, aat-1, aat-2, aat-3, abch-1, abcx-1, abt-2, abts-1, abts-2, abts-3, abts-4, acn-1, acox-1.1, acox-1.2, acox-1.3, acox-1.4, add-1, add-2, adh-5, agt-1, alh-3, amx-2, apr-1, argn-1,
asp-15, asp-17, asp-4, asp-7, B0205.4, B0228.7, bcs-1, bec-1, C01G5.5, C05C9.1, C06C3.3, C06E8.5, C07D8.6, C24A3.4, C27C7.5, C32D5.12, C32F10.8, C53D5.5, C56G3.2, cah-3, cah-5, cah-6, cat-4, cki-2, clec-86,
cnp-2, cpb-1, cpb-2, cpb-3, cpi-1, cpi-2, cpr-1, cpr-2, cpr-3, cpr-4, cpr-5, cpr-6, cpr-8, cpr-9, cri-2, ctf-4, ctl-1, ctl-2, ctl-3, cyc-2.1, cyc-2.2, cyn-1, cyn-2, cyn-3, cyn-7,
cyp-13A1, cyp-13A10, cyp-13A11, cyp-13A12, cyp-13A2, cyp-13A3, cyp-13A4, cyp-13A5, cyp-13A6, cyp-13A7, cyp-13A8, cyp-13B1, cyp-13B2, cyp-44A1, daf-12, daf-18, daf-4, dct-15, dgn-1, dgn-2, dhcr-7, dyf-2, elt-1, ensh-1, epg-9,
erm-1, exc-15, F01G10.10, F11E6.8, F15E6.6, F21G4.1, F25D1.3, F32H5.1, F46A8.4, F46A8.5, F46A8.8, F47E1.2, F47E1.4, F49F1.10, F49F1.18, F49F1.9, F53F1.2, F56A4.3, F59F5.3, gad-3, gdh-1, glp-1, gnrr-1, gsa-1, gspd-1,
H14N18.4, hda-2, hda-6, hmg-1.2, hmgs-1, hsp-90, hum-2, idh-2, ifd-2, K02F3.2, K03B8.6, K05B2.2, K05C4.5, K05F1.6, K08B4.7, K09A9.6, let-502, let-526, let-60, let-756, lin-12, lin-45, lmp-1, lmp-2, lrp-2,
mes-2, mks-3, mks-5, mks-6, mlt-11, mom-2, mrp-1, mrp-2, mrp-6, mrp-7, mthf-1, ncam-1, nex-2, nfm-1, nhr-159, nhr-166, nhr-188, nhr-189, nhr-221, nhr-253, nhr-48, nhr-8, npp-11, npr-24, obr-1,
oct-1, osta-2, osta-3, pbrm-1, pcn-1, pgp-1, pgp-12, pgp-14, pgp-2, pgp-3, pgp-4, pgp-5, pgp-6, pgp-7, pgp-8, pgp-9, piit-1, plr-1, pmp-1, pmp-2, pvf-1, pygl-1, R04A9.7, R06A10.4, R09H10.3,
rac-2, rege-1, rho-1, rnt-1, rsks-1, set-16, skn-1, sknr-1, slc-25A18.1, sma-4, sod-2, sod-3, sox-2, spc-1, spe-39, srp-2, srp-6, srp-7, srp-8, sta-1, T03D8.6, T19C3.5, T22F3.12, tag-290, tat-2,
tat-3, tax-6, tra-1, try-3, ugt-37, ugt-39, ugt-40, ugt-41, ugt-42, ugt-52, ugt-61, ugt-62, unc-44, unc-45, unc-70, vps-18, vps-33.2, W07B8.4, wrt-1, wrt-4, wrt-6, wrt-7, wrt-8, xdh-1, xpo-1,
Y32F6B.1, Y38H6C.8, Y39G8B.1, Y46B2A.3, Y71G10AR.4, Y7A9A.1, ZC443.1, zfyv-19, ZK697.8, ZK892.4, zmp-2, zmp-3, zmp-5, zmp-6, zoo-1, ztf-14

Disease: bile duct disease
A biliary tract disease located in one or more bile ducts.
Identifier: DOID:4138
Synonyms: bile duct diseases; bile duct disorder; disorder of bile duct
Parent terms: is a biliary tract disease
Child terms with annotated genes: cholestasis (190); biliary atresia (17); common bile duct disease (5); fascioliasis (11); choledochal cyst (3); Bile Duct Neoplasms (92); cholangitis (16)
